WAY-312539
Homo sapiens, Probes & Drugs

Targets (9):
- ALOX12 (arachidonate 12-lipoxygenase, 12S type): biochemical pActivity 4.4
- HPGD (15-hydroxyprostaglandin dehydrogenase): biochemical pActivity 5.5
- HSD17B10 (hydroxysteroid 17-beta dehydrogenase 10): biochemical pActivity 4.95
- IMPA1 (inositol monophosphatase 1): biochemical pActivity 4.85
- L3MBTL1 (L3MBTL histone methyl-lysine binding protein 1): biochemical pActivity 5.05
- NPC1 (NPC intracellular cholesterol transporter 1): biochemical pActivity 5.65
- RAB9A (RAB9A, member RAS oncogene family): biochemical pActivity 5.55
- SMN1 (survival of motor neuron 1, telomeric): biochemical pActivity 4.95
- TP53 (tumor protein p53): biochemical pActivity 4.85
